Relations of Homo sapiens SLURP2 in curated interaction databases, through Pathway Commons

SLURP2 interacts with CHRNA7 (IntAct) [PMID 26905431]; HECW2 (BioGRID) [PMID 24163370]; TRIM55 (BioGRID) [PMID 31391242]; TRIM63 (BioGRID) [PMID 31391242].